GO term: peripheral nervous system axon regeneration
Species: Sus scrofa
Database: Gene Ontology annotations
Description: The regrowth of axons outside the central nervous system (outside the brain and spinal cord) following an axonal injury.
Identifier: GO:0014012
Synonyms: axon regeneration in peripheral nervous system
Parent terms: is a axon regeneration
Aspect: biological process
Evidence codes: ISS sequence or structural similarity

Genes annotated directly (1):
- APOD (apolipoprotein D): involved in, ISS
